TRPM3 (Homo sapiens): relations recorded in MSigDB transcription factor motif sets

TRPM3 has its expression controlled by CEBPD; FOXO4; GATA3; IRF1; IRF2; IRF7; IRF8; KLF12; LMO2; NKX2-1; PAX2; PAX4; PITX2; SOX9; SPI1; STAT5A; TEAD1.